Phenotype: normal meiotic recombination at CRE promoter
Species: Schizosaccharomyces pombe
Database: PomBase single-locus phenotype annotations
Description: A cellular process phenotype in which reciprocal meiotic recombination is normal (i.e. indistinguishable from wild type) at an CRE promoter in a chromosome.
Identifier: FYPO:0004059
Synonyms: normal meiotic recombination at M26 binding site
Parent terms: is a normal meiotic recombination

Genes whose perturbation gives this phenotype (1):
- atf1 (Atf-CREB family transcription factor Atf1): atf1-11M-T77A (amino_acid_mutation, Not assayed or wild type, cell growth assay) PMID:19436749
